Organism: Homo sapiens
Source: Harmonizome dataset GO Biological Process Annotations 2025
Set type: biological process
Association: gene-biological process associations from curated gene annotations
Measurement: association by literature curation

Genes (44):
- BRCA1 (BRCA1 DNA repair associated)
- LUZP1 (leucine zipper protein 1)
- MTM1 (myotubularin 1)
- KAT2A (lysine acetyltransferase 2A)
- FEZ2 (fasciculation and elongation protein zeta 2)
- LRRK2 (leucine rich repeat kinase 2)
- ODF2L (outer dense fiber of sperm tails 2 like)
- PINK1 (PTEN induced kinase 1)
- CCP110 (centriolar coiled-coil protein 110)
- SCFD1 (sec1 family domain containing 1)
- TMEM39A (transmembrane protein 39A)
- SMCR8 (SMCR8-C9orf72 complex subunit)
- USP32 (ubiquitin specific peptidase 32)
- KIF24 (kinesin family member 24)
- NBDY (negative regulator of P-body association)
- MARCHF7 (membrane associated ring-CH-type finger 7)
- TBC1D30 (TBC1 domain family member 30)
- RBM14-RBM4 (RBM14-RBM4 readthrough)
- LIMA1 (LIM domain and actin binding 1)
- TRIM32 (tripartite motif containing 32)
- WDR44 (WD repeat domain 44)
- GDI2 (GDP dissociation inhibitor 2)
- EVI5L (ecotropic viral integration site 5 like)
- NUPR1 (nuclear protein 1, transcriptional regulator)
- TESK1 (testis associated actin remodelling kinase 1)
- SAXO6 (stabilizer of axonemal microtubules 6)
- AKT1 (AKT serine/threonine kinase 1)
- PHF23 (PHD finger protein 23)
- TRIM37 (tripartite motif containing 37)
- CAV3 (caveolin 3)
- TBC1D7 (TBC1 domain family member 7)
- LZTS1 (leucine zipper tumor suppressor 1)
- TCHP (trichoplein keratin filament binding)
- KAT2B (lysine acetyltransferase 2B)
- LIMK2 (LIM domain kinase 2)
- SEC22B (SEC22 homolog B, vesicle trafficking protein)
- LPAR1 (lysophosphatidic acid receptor 1)
- STYXL1 (serine/threonine/tyrosine interacting like 1)
- YAP1 (Yes1 associated transcriptional regulator)
- SMAD4 (SMAD family member 4)
- CDK5RAP2 (CDK5 regulatory subunit associated protein 2)
- CDK10 (cyclin dependent kinase 10)
- CEP97 (centrosomal protein 97)
- MPHOSPH9 (M-phase phosphoprotein 9)

Gene list: negative regulation of organelle assembly
Any process that stops, prevents or reduces the frequency, rate or extent of organelle assembly. (Gene Ontology, GO_1902116)
Link: http://amigo.geneontology.org/amigo/term/GO:1902116
